Set: SHCBP1
Species: Homo sapiens
Database: Enrichr library BioPlex 2017
Set type: proteins that physically interact with the named protein or belong to its complex
Resource: http://bioplex.hms.harvard.edu/

Genes (13):
PSG9 ZNF563 ZNF414 ZNF785 ZNF408 ZNF3 KRABD3 ZNF331 RACGAP1 GYPB ZNF574 PRKCA NOL9
